Organism: Drosophila melanogaster
Source: Alliance of Genome Resources disease annotations
Evidence codes: IEA electronic annotation

Associated genes (1):
- Syt14 (Synaptotagmin 14): implicated via orthology, IEA based on SYT14 (Hsa)

Disease: autosomal recessive spinocerebellar ataxia 11
An autosomal recessive cerebellar ataxia that has material basis in homozygous mutation in the SYT14 gene on chromosome 1q32.
Identifier: DOID:0080063
Synonyms: SCAR11; SYT14-RELATED CONDITION
Parent terms: is a autosomal recessive cerebellar ataxia
